Organism: Homo sapiens
Source: DSigDB
Evidence: text mining of abstracts

Genes named with it (2):
- CASP3 (caspase 3): PMID 22267539, 22267539, 20074782, 20525975, 24938881
- TP53 (tumor protein p53): PMID 22710932, 24289554, 20878066, 20878066, 20074782, 20334641

Compound: amifostine
